# hsa-miR-375

Organism: Homo sapiens
Source: Harmonizome dataset TargetScan Predicted Conserved microRNA Targets
Set type: microRNA
Association: target gene-microRNA associations predicted using conserved miRNA seed sequences
Measurement: association by computational motif search

microRNA 375. microRNAs (miRNAs) are short (20-24 nt) non-coding RNAs that are involved in post-transcriptional regulation of gene expression in multicellular organisms by affecting both the stability and translation of mRNAs. miRNAs are transcribed by RNA polymerase II as part of capped and polyadenylated primary transcripts (pri-miRNAs) that can be either protein-coding or non-coding. The primary transcript is cleaved by the Drosha ribonuclease III enzyme to produce an approximately 70-nt stem-loop precursor miRNA (pre-miRNA), which is further cleaved by the cytoplasmic Dicer ribonuclease to generate the mature miRNA and antisense miRNA star (miRNA*) products. The mature miRNA is incorporated into a RNA-induced silencing complex (RISC), which recognizes target mRNAs through imperfect base pairing with the miRNA and most commonly results in translational inhibition or destabilization of the target mRNA. The RefSeq represents the predicted microRNA stem-loop. [provided by RefSeq, Sep 2009] (NCBI Entrez Gene Database, 494324)

Genes (226):
RASD1, ELAVL4, LRFN1, SHOX2, HNF1B, ISL2, PTPN4, SLC16A2, BAHCC1, ARL4C, SLC31A1, ING5, FOXF1, CLCN2, ATXN1, LDHB, LRP5, TRIM66, EIF4G3, PIPOX, IFT20, RBM47, CEPT1, NME5, PLXNA4,
DNAJC16, ATP2B3, INSIG2, ARRB1, TSC1, ORMDL2, MAL2, PIAS1, UBE3A, NXPH4, RBM24, PDE5A, SOX21, SPAG9, CBX3, GRIK5, DIP2C, IKZF4, TNPO3, LUZP6, ANKHD1, MTPN, MED13, STRADA, CEMIP,
UNC13A, BKGD, SSTR1, G2E3, KLF12, SAMTOR, ATG2B, PACSIN1, UST, PAX6, USPL1, BMPR1B, OTP, SLC4A4, MAP3K21, CCDC117, CHSY1, ATXN7, CADM1, HOXA3, GRIK2, SYP, ADAT2, CAST, NOTCH2,
ASCL1, LSM12, SLC11A2, ATP1B1, NBEA, MATR3, TMEM65, KCNE3, UBE2E2, FZD4, SYNJ2BP, EIF1, SHANK3, RASSF8, ADGRL1, KLF4, PPARGC1B, XKR6, PDPK1, KCNAB1, DERL1, SVIL, RMDN3, ITGB1BP2, ABI2,
DESI1, PROSER1, ELK4, BCORL1, EHMT1, PRKAG2, PRKD1, PDE4D, ZFYVE26, ACSL3, KLF5, PITPNA, RIBC1, RS1, GRM5, TSC22D2, FLG2, LINC03042, FRAS1, CPNE8, TBR1, CDIN1, HIVEP2, ARHGAP35, PHF21B,
GREB1, POLR2A, ACSL5, BBOF1, SERBP1, CORO2A, ENAH, IPO9, MLLT1, MEIS1, GATA6, CSRNP2, NLK, VAT1L, ATF7, MGAT4A, YWHAZ, GREM2, KANK4, TMEM26, JAK2, ZRANB1, DLG3, HABP2, PDGFA,
TCF12, ELAVL2, PYM1, C7, TRPV1, LINC02915, JUND, SLC7A11, ANKMY2, BMPR2, AGPS, AEBP2, DNAAF10, RTKN2, QKI, SCN2B, VTI1A, SKI, KLLN, HDDC3, AHR, CASZ1, HOXB3, RGS16, ZFHX4,
SHB, CTBP2, PRDM16, ARHGEF12, SRRM3, EBF3, TMEM135, PALS1, SPRY3, SPOCK1, GATAD2A, HLCS, ELAVL3, MBNL3, VAX1, ITPKB, TNRC6B, CPPED1, CUX1, MBNL1, ADCY6, NFIX, CREBZF, PTPN3, RBM27,
NR5A2, BACH2, PRP4K, WBP1L, YAP1, WWC2, RTF1, TRPS1, FBXO45, PHLDA1, BNC2, NCOA7, SP1, LDLRAD4, NUFIP2, PHF14, ERC1, SOCS4, PDK3, CDKN2B, PURB, KIAA1549L, TEAD1, POPDC1, IGF1R,
CDK5R1

Link: http://www.targetscan.org/cgi-bin/targetscan/vert_70/targetscan.cgi?mirg=hsa-miR-375
